GO term: positive regulation of homophilic cell adhesion
Species: Homo sapiens
Database: Gene Ontology annotations
Description: Any process that activates or increases the frequency, rate or extent of homophilic cell adhesion.
Identifier: GO:1903387
Synonyms: up regulation of homophilic cell adhesion; up-regulation of homophilic cell adhesion; upregulation of homophilic cell adhesion
Parent terms: is a positive regulation of cell-cell adhesion; is a regulation of homophilic cell adhesion
Regulates: positively regulates homophilic cell-cell adhesion
Aspect: biological process
Evidence codes: IMP mutant phenotype

Genes annotated directly (1):
- PTPN23 (protein tyrosine phosphatase non-receptor type 23): involved in, IMP PMID:21724833
